Organism: Candida albicans SC5314
Source: Gene Ontology annotations
Aspect: cellular component
Evidence codes: IBA biological aspect of ancestor; IDA direct assay; IEA electronic annotation; ISS sequence or structural similarity

Genes annotated directly (4):
- CAALFM_C701740CA (uncharacterized protein): located in, IEA | is active in, IBA
- GDA1 (guanosine diphosphatase): located in, IDA PMID:12455990
- KEX2 (kexin): located in, ISS PMID:9360967 | is active in, IBA
- MNT2 (alpha-1,2-mannosyltransferase KRE2): located in, ISS PMID:15519997

Genes annotated directly: located in, IEA (7):
- FLC2 (flavin adenine dinucleotide transporter)
- DAL4 (allantoin permease)
- ERD1 (Erd1p)
- FUR4 (uracil permease)
- MNT1 (alpha-1,2-mannosyltransferase KTR1)
- CAALFM_C406440CA (uncharacterized protein)
- CAALFM_C406770WA (metal cation transporter)

Genes annotated directly: is active in, IBA (35):
- CAALFM_C100660CA (t-SNARE syntaxin)
- CAALFM_C109950CA (uncharacterized protein)
- CAALFM_C110960WA (uncharacterized protein)
- CAALFM_C111600WA (uncharacterized protein)
- CAALFM_C114200WA (uncharacterized protein)
- CAALFM_C202800WA (uncharacterized protein)
- CAALFM_C203340WA (uncharacterized protein)
- CAALFM_C207810WA (uncharacterized protein)
- CAALFM_C304780CA (uncharacterized protein)
- CAALFM_C406810CA (syntaxin-binding protein)
- CAALFM_C407240WA (uncharacterized protein)
- CAALFM_C502320CA (uncharacterized protein)
- CAALFM_C503460CA (uncharacterized protein)
- CAALFM_C504860CA (uncharacterized protein)
- CAALFM_C602640CA (uncharacterized protein)
- CAALFM_C603300CA (uncharacterized protein)
- CAALFM_C702310CA (uncharacterized protein)
- CAALFM_C703480WA (Arf family guanine nucleotide exchange factor)
- CAALFM_C703800WA (protein retreival receptor)
- CAALFM_CR05700CA (protein transporter YIF1)
- EMP46 (Emp46p)
- ERV46 (Erv46p)
- HUT1 (Hut1p)
- MNN10 (alpha-1,6-mannosyltransferase)
- MNN11 (alpha-1,6-mannosyltransferase)
- PMR1 (Ca(2+)/Mn(2+)-transporting P-type ATPase)
- RIC1 (Ric1p)
- SEC21 (coatomer subunit gamma)
- SEC22 (SNAP receptor)
- SEC7 (Arf family guanine nucleotide exchange factor)
- SLY41 (Sly41p)
- SYS1 (Sys1p)
- TVP18 (Tvp18p)
- VRG4 (GDP-mannose transporter)
- YEA4 (Yea4p)

Further genes annotated to more specific terms (6):
- CAALFM_C602940CA (uncharacterized protein)
- OCH1 (Och1p)
- MNN9 (mannosyltransferase complex subunit)
- ANP1 (Anp1p)
- HOC1 (alpha-1,6-mannosyltransferase)
- VAN1 (Van1p)

GO term: Golgi membrane
The lipid bilayer surrounding any of the compartments of the Golgi apparatus.
Identifier: GO:0000139
Synonyms: Golgi apparatus membrane
Parent terms: is a bounding membrane of organelle; part of Golgi apparatus
Child terms with annotated genes: mannan polymerase complex (7)
